# neural plate

Organism: Mus musculus
Source: Alliance of Genome Resources curated wild-type expression
Aspect: anatomical structure
Further genes annotated only to more specific terms: 415

Genes expressed here (85):
- Aff1 (AF4/FMR2 family, member 1): (TS11, RNA in situ) PMID:9365243
- Aldh1a2 (aldehyde dehydrogenase family 1, subfamily A2): (TS13, RNA in situ) PMID:21930923
- Cdh1 (cadherin 1): (TS12, immunohistochemistry) PMID:40192104
- Cdh2 (cadherin 2): (TS12, immunohistochemistry) PMID:40192104
- Cdx1 (caudal type homeobox 1): (TS13, immunohistochemistry) PMID:22457346
- Cdx2 (caudal type homeobox 2): (TS13, immunohistochemistry) PMID:22457346
- Crebbp (CREB binding protein): (TS13, immunohistochemistry) PMID:10610021; (TS13, RNA in situ) PMID:10610021
- Dach1 (dachshund family transcription factor 1): (TS13, RNA in situ) PMID:10502109
- Dnmt3b (DNA methyltransferase 3B): (TS13, immunohistochemistry) PMID:23094090; (TS12, immunohistochemistry) PMID:23094090
- Dusp6 (dual specificity phosphatase 6): (TS15, RNA in situ) PMID:12128234
- Dvl3 (dishevelled segment polarity protein 3): (TS11, RNA in situ) PMID:8922524
- En1 (engrailed 1): (TS12, immunohistochemistry) PMID:1680044
- En2 (engrailed 2): (TS12, immunohistochemistry) PMID:1680044
- Ep300 (E1A binding protein p300): (TS13, RNA in situ) PMID:10610021; (TS13, immunohistochemistry) PMID:10610021
- Epha2 (Eph receptor A2): (TS12, RNA in situ) PMID:7918100; (TS12, RNA in situ) PMID:7947319
- Epor (erythropoietin receptor): (TS11, immunohistochemistry)
- Fgf15 (fibroblast growth factor 15): (TS15, RNA in situ) PMID:11922976; (TS13, RNA in situ) PMID:12915315
- Fgf17 (fibroblast growth factor 17): (TS15, RT-PCR) PMID:23872235
- Fgf8 (fibroblast growth factor 8): (TS15, RNA in situ) PMID:11922976; (TS15, RNA in situ) PMID:21930923; 2 more
- Foxa1 (forkhead box A1): (TS13, RNA in situ) PMID:8187630
- Foxa2 (forkhead box A2): (TS12, RNA in situ) PMID:18697220; (TS12, immunohistochemistry) PMID:9493826; 5 more
- Foxb1 (forkhead box B1): (TS11, RNA in situ) PMID:8306889
- Foxh1 (forkhead box H1): (TS12, RNA in situ) PMID:10678167
- Fuz (fuzzy planar cell polarity protein): (TS13, RNA in situ) PMID:21840926
- Gas1 (growth arrest specific 1): (TS13, RNA in situ) PMID:11456441; (TS11, RNA in situ) PMID:11456441
- Gli1 (GLI-Kruppel family member GLI1): (TS15, RT-PCR) PMID:23872235
- Gli2 (GLI-Kruppel family member GLI2): (TS15, RT-PCR) PMID:23872235
- Gli3 (GLI-Kruppel family member GLI3): (TS15, western) PMID:23872235; (TS15, RT-PCR) PMID:23872235
- Hoxa7 (homeobox A7): (TS13, RNA in situ) PMID:9724755
- Hoxb6 (homeobox B6): (TS13, RNA in situ) PMID:26718008
- Irf6 (interferon regulatory factor 6): (TS14, immunohistochemistry) PMID:30689861
- Irx3 (Iroquois related homeobox 3): (TS13, immunohistochemistry) PMID:29109536; (TS11, immunohistochemistry) PMID:29109536
- Kmt5b (lysine methyltransferase 5B): (TS14, knock-in reporter) PMID:36897941
- Lefty1 (left right determination factor 1): (TS12, RNA in situ) PMID:10964471; (TS12, RNA in situ) PMID:8610011; 2 more
- Lefty2 (left-right determination factor 2): (TS12, RNA in situ) PMID:10964471
- Lemd3 (LEM domain containing 3): (TS12, RNA in situ) PMID:18697220
- Lmx1a (LIM homeobox transcription factor 1 alpha): (TS13, RNA in situ) PMID:39603235
- Lrp2 (low density lipoprotein receptor-related protein 2): (TS12, immunohistochemistry) PMID:14983511
- Marcksl1 (MARCKS-like 1): (TS13, RNA in situ) PMID:8700893
- Meis2 (Meis homeobox 2): (TS11, RNA in situ) PMID:9337138
- Meox2 (mesenchyme homeobox 2): (TS12, immunohistochemistry) PMID:9118475
- Msx1 (msh homeobox 1): (TS14, RNA in situ) PMID:14651926; (TS13, RNA in situ) PMID:7915533
- Nes (nestin): (TS12, RNA in situ) PMID:7720210
- Nkx1-2 (NK1 homeobox 2): (TS13, RNA in situ) PMID:30201686; (TS13, knock-in reporter) PMID:30201686
- Nog (noggin): (TS13, RNA in situ) PMID:39603235
- Notch2 (notch 2): (TS13, knock-in reporter) PMID:10393120
- Nr2c1 (nuclear receptor subfamily 2, group C, member 1): (TS13, RT-PCR) PMID:26712358
- Nr6a1 (nuclear receptor subfamily 6, group A, member 1): (TS13, RNA in situ) PMID:9323461
- Otx2 (orthodenticle homeobox 2): (TS11, RNA in situ) PMID:8069909
- Pax3 (paired box 3): (TS13, RNA in situ) PMID:7915533; (TS13, RNA in situ) PMID:22457346
- Pcna (proliferating cell nuclear antigen): (TS15, immunohistochemistry) PMID:41521804
- Pou3f1 (POU domain, class 3, transcription factor 1): (TS11, immunohistochemistry) PMID:21185279
- Pou5f1 (POU domain, class 5, transcription factor 1): (TS11, immunohistochemistry) PMID:21185279; (TS11, immunohistochemistry) PMID:29109536; 1 more
- Ppm1g (protein phosphatase 1G (formerly 2C), magnesium-dependent, gamma isoform): (TS13, knock-in reporter) PMID:23723158
- Ptch1 (patched 1): (TS15, RT-PCR) PMID:23872235
- Rarg (retinoic acid receptor, gamma): (TS15, RNA in situ) PMID:12486767
- Rax (retina and anterior neural fold homeobox): (TS13, RNA in situ) PMID:9177348
- Rdh1 (retinol dehydrogenase 1 (all trans)): (TS11, RNA in situ) PMID:11562362
- Rttn (rotatin): (TS13, knock-in reporter) PMID:11900971; (TS13, RNA in situ) PMID:11900971
- Sall4 (spalt like transcription factor 4): (TS15, knock-in reporter) PMID:30401915; (TS15, RNA in situ) PMID:30401915
- Sfrp2 (secreted frizzled-related protein 2): (TS15, RNA in situ) PMID:9853965
- Sh3pxd2b (SH3 and PX domains 2B): (TS15, immunohistochemistry) PMID:41521804
- Shh (sonic hedgehog signaling molecule): (TS13, RNA in situ) PMID:7734393; (TS15, RT-PCR) PMID:23872235
- Six3 (sine oculis-related homeobox 3): (TS11, immunohistochemistry) PMID:29109536; (TS13, immunohistochemistry) PMID:29109536; 1 more
- Slit3 (slit guidance ligand 3): (TS13, RNA in situ) PMID:10433822; (TS12, RNA in situ) PMID:10433822
- Smad1 (SMAD family member 1): (TS13, immunohistochemistry) PMID:39603235
- Smad5 (SMAD family member 5): (TS13, immunohistochemistry) PMID:39603235
- Smo (smoothened, frizzled class receptor): (TS15, RT-PCR) PMID:23872235
- Snai1 (snail family zinc finger 1): (TS13, RNA in situ) PMID:10655586
- Sox10 (SRY (sex determining region Y)-box 10): (TS15, immunohistochemistry) PMID:41521804
- Sox11 (SRY (sex determining region Y)-box 11): (TS13, RNA in situ) PMID:20596238; (TS13, RNA in situ) PMID:9632656; 2 more
- Sox12 (SRY (sex determining region Y)-box 12): (TS13, RNA in situ) PMID:20596238; (TS15, RNA in situ) PMID:20596238
- Sox2 (SRY (sex determining region Y)-box 2): (TS11, RNA in situ) PMID:21331042; (TS11, RNA in situ) PMID:21185279; 9 more
- Sox3 (SRY (sex determining region Y)-box 3): (TS11, RNA in situ) PMID:21185279
- Sox4 (SRY (sex determining region Y)-box 4): (TS13, RNA in situ) PMID:20596238; (TS15, RNA in situ) PMID:20596238
- Sox9 (SRY (sex determining region Y)-box 9): (TS13, RNA in situ) PMID:19235731
- Sp8 (trans-acting transcription factor 8): (TS13, RNA in situ) PMID:24475213
- Sufu (SUFU negative regulator of hedgehog signaling): (TS13, RNA in situ) PMID:10564661
- T (brachyury, T-box transcription factor T): (TS13, immunohistochemistry) PMID:39603235
- Tle3 (transducin-like enhancer of split 3): (TS12, RNA in situ) PMID:8989517; (TS16, RNA in situ) PMID:8989517
- Tln1 (talin 1): (TS13, western) PMID:32580934
- Wnt3a (WNT family member 3A): (TS14, RNA in situ) PMID:22546692; (TS13, RNA in situ) PMID:22546692
- Zeb2 (zinc finger E-box binding homeobox 2): (TS13, RNA in situ) PMID:12522767
- Zfp423 (zinc finger protein 423): (TS11, RNA in situ) PMID:20547764
- Zic2 (zinc finger protein of the cerebellum 2): (TS14, RNA in situ) PMID:14651926

Identifier: EMAPA:35593
Parent terms: part of neural ectoderm; part of central nervous system
Child terms with annotated genes: future spinal cord neural plate (157); tail neural plate (20); neural fold (430); neural groove (13); anterior neural ridge (14)
